Compound: WAY-296456
Species: Homo sapiens
Database: Probes & Drugs

Targets (4):
- MAPT (microtubule associated protein tau): biochemical pActivity 4.8
- HPGD (15-hydroxyprostaglandin dehydrogenase): biochemical pActivity 4.55
- ALDH1A1 (aldehyde dehydrogenase 1 family member A1): biochemical pActivity 4.45
- AMPC: biochemical pActivity 5.5
